positive regulation of receptor localization to synapse
Rattus norvegicus, Gene Ontology annotations

Any process that activates or increases the frequency, rate or extent of receptor localization to synapse.

Identifier: GO:1902685
Synonyms: positive regulation of receptor localisation to synapse; up regulation of receptor localisation to synapse; up regulation of receptor localization to synapse; up-regulation of receptor localisation to synapse; up-regulation of receptor localization to synapse; upregulation of receptor localisation to synapse
Parent terms: is a positive regulation of biological process; is a regulation of receptor localization to synapse
Regulates: positively regulates receptor localization to synapse
Aspect: biological process
Evidence codes: ISO sequence orthology; ISS sequence or structural similarity

Genes annotated directly (4):
- Dbn1 (drebrin 1): involved in, ISS; ISO
- Stx7 (syntaxin 7): involved in, ISO
- Tyrobp (transmembrane immune signaling adaptor Tyrobp): involved in, ISO
- Zdhhc3 (zDHHC palmitoyltransferase 3): involved in, ISO
